cell junction assembly (GO:0034329)
Danio rerio, FishEnrichr library GO Biological Process 2018

Set type: genes annotated to a Gene Ontology biological process

Genes (39):
- cdh17 (cadherin 17, LI cadherin (liver-intestine))
- cdh26
- cdh6 (cadherin 6)
- pkp4 (plakophilin 4)
- cdh13 (cadherin 13, H-cadherin (heart))
- cdh11 (cadherin 11, type 2, OB-cadherin (osteoblast))
- arvcfb (ARVCF delta catenin family member b)
- si:ch211-198m17
- cdh18b (cadherin 18, type 2b)
- ctnnd2b (catenin delta 2b)
- pkp3b (plakophilin 3b)
- cdh4 (cadherin 4, type 1, R-cadherin (retinal))
- pkp3a (plakophilin 3a)
- cdh5 (cadherin 5)
- cdh27 (cadherin 27)
- heg1 (heart development protein with EGF like domains 1)
- muc13b (mucin 13b, cell surface associated)
- cdh7a (cadherin 7a)
- pkp1b (plakophilin 1b)
- cdh16 (cadherin 16, KSP-cadherin)
- cdh18a (cadherin 18, type 2a)
- pkp2 (plakophilin 2)
- si:dkey-30c15
- cdh15 (cadherin 15, type 1, M-cadherin (myotubule))
- cdh1 (cadherin 1, type 1, E-cadherin (epithelial))
- ccm2 (CCM2 scaffold protein)
- znf703 (zinc finger protein 703)
- ctnnd1 (catenin delta 1)
- cdh8 (cadherin 8)
- ctnnd2a (catenin delta 2a)
- cdh28 (cadherin 28)
- cdh19 (cadherin 19, type 2)
- tbcd (tubulin folding cofactor D)
- cdh2 (cadherin 2, type 1, N-cadherin (neuronal))
- LOC100329245 (cadherin-7)
- cdh12a (cadherin 12a)
- cdh31 (cadherin 31)
- cdh10a (cadherin 10, type 2a (T2-cadherin))
- arvcfa (ARVCF delta catenin family member a)
